Gene set: GOBP_POSITIVE_REGULATION_OF_EXIT_FROM_MITOSIS
Species: Mus musculus
Database: MSigDB 2026.2.Mm, GO biological process
Description: positive regulation of exit from mitosis
Exact source: GO:0031536

Members (7):
Birc5, Neurog1, Mir124a-3, Mir124a-1, Ube2c, Tgfb1, Mir124a-2
